microRNA set: U2-type precatalytic spliceosome
Species: Homo sapiens
Database: miEAA, miRPathDB GO Cellular component mature

microRNAs (7):
hsa-miR-1307-3p, hsa-miR-193b-3p, hsa-miR-3190-3p, hsa-miR-325, hsa-miR-423-3p, hsa-miR-615-3p, hsa-miR-92a-3p
